Pathway: Pantoprazole Action Pathway
Species: Rattus norvegicus
Database: PathWhiz, Enrichment Map gene sets
Identifier: PW000318
Note: members projected from human orthologs

Genes (9):
Chrm3, Sstr4, Clic2, Atp4b, Ca1, Sst, Gast, Atp4a, Cckbr
